BRSK1
Homo sapiens, Harmonizome dataset Pathway Commons Protein-Protein Interactions

BR serine/threonine kinase 1.  (NCBI Entrez Gene Database, 84446)

Link: http://www.ncbi.nlm.nih.gov/gene/84446
Set type: interacting protein
Association: protein-protein associations from low-throughput or high-throughput protein-protein interaction data
Measurement: association by data aggregation

Genes (17):
- HSPA1B (heat shock protein family A (Hsp70) member 1B)
- HSD17B7 (hydroxysteroid 17-beta dehydrogenase 7)
- STRADA (STE20 related adaptor alpha)
- NRF1 (nuclear respiratory factor 1)
- MAP2 (microtubule associated protein 2)
- STK11 (serine/threonine kinase 11)
- CDC25B (cell division cycle 25B)
- PKM (pyruvate kinase M1/2)
- UBC (ubiquitin C)
- STRADB (STE20 related adaptor beta)
- CAMKK1 (calcium/calmodulin dependent protein kinase kinase 1)
- MAPT (microtubule associated protein tau)
- PRKAA1 (protein kinase AMP-activated catalytic subunit alpha 1)
- WEE1 (WEE1 G2 checkpoint kinase)
- TUBG1 (tubulin gamma 1)
- CAB39 (calcium binding protein 39)
- CDC25C (cell division cycle 25C)
